microRNA set: NONHSAG028816
Species: Homo sapiens
Database: miEAA, NPInter precursor

microRNAs (1):
hsa-mir-6807
